# PMC2928401__F8

Organism: Homo sapiens
Source: Harmonizome dataset PFOCR Pathway Figure Associations 2024
Set type: pathway
Association: protein-pathway associations extracted from figures in published literature
Measurement: association by literature curation

Identification of Primary Gene Targets of TFAP2C in Hormone Responsive Breast Carcinoma Cells (Pathway Figure Optical Character Recognition, )

Genes (24):
CRABP2 EPS8 ACD IGFBP5 MYC BHLHE40 PRLR HSP90AA1 EPHB4 MYCBP2 NCOA3 ESR1 MTHFD1 TP63 SHC1 BTC SMAD3 NCOA1 COL18A1 COMT UNK CD55 SCARB1 SP7

Study: PMC2928401
Link: https://pfocr.wikipathways.org/figures/PMC2928401__F8.html
